Relations of Homo sapiens SAPCD2 in MSigDB transcription factor motif sets, through Pathway Commons

SAPCD2 has its expression controlled by LEF1; SP1.